# MAP kinase activation

Organism: Homo sapiens
Source: Harmonizome dataset Reactome Pathways 2024
Set type: pathway
Association: protein-pathway associations from curated pathways
Measurement: association by literature curation

Genes (63):
- NOD1 (nucleotide binding oligomerization domain containing 1)
- UBE2V1 (ubiquitin conjugating enzyme E2 V1)
- MAPK1 (mitogen-activated protein kinase 1)
- TRAF6 (TNF receptor associated factor 6)
- PPP2R1A (protein phosphatase 2 scaffold subunit Aalpha)
- IKBKB (inhibitor of nuclear factor kappa B kinase subunit beta)
- SKP1 (S-phase kinase associated protein 1)
- ELK1 (ETS transcription factor ELK1)
- IRAK1 (interleukin 1 receptor associated kinase 1)
- MAPKAPK3 (MAPK activated protein kinase 3)
- FBXW11 (F-box and WD repeat domain containing 11)
- RPS27A (ribosomal protein S27a)
- NFKB1 (nuclear factor kappa B subunit 1)
- FOS (Fos proto-oncogene, AP-1 transcription factor subunit)
- MAP2K1 (mitogen-activated protein kinase kinase 1)
- TAB3 (TGF-beta activated kinase 1 (MAP3K7) binding protein 3)
- RPS6KA5 (ribosomal protein S6 kinase A5)
- RPS6KA3 (ribosomal protein S6 kinase A3)
- CREB1 (cAMP responsive element binding protein 1)
- MAPK9 (mitogen-activated protein kinase 9)
- MAP2K6 (mitogen-activated protein kinase kinase 6)
- PPP2CA (protein phosphatase 2 catalytic subunit alpha)
- VRK3 (VRK serine/threonine kinase 3)
- PPP2R5D (protein phosphatase 2 regulatory subunit B'delta)
- DUSP3 (dual specificity phosphatase 3)
- MAP2K4 (mitogen-activated protein kinase kinase 4)
- RIPK2 (receptor interacting serine/threonine kinase 2)
- MAPK14 (mitogen-activated protein kinase 14)
- MAP3K8 (mitogen-activated protein kinase kinase kinase 8)
- DUSP7 (dual specificity phosphatase 7)
- UBC (ubiquitin C)
- MEF2A (myocyte enhancer factor 2A)
- TAB1 (TGF-beta activated kinase 1 (MAP3K7) binding protein 1)
- RPS6KA1 (ribosomal protein S6 kinase A1)
- MAPKAPK2 (MAPK activated protein kinase 2)
- ATF2 (activating transcription factor 2)
- BTRC (beta-transducin repeat containing E3 ubiquitin protein ligase)
- TAB2 (TGF-beta activated kinase 1 (MAP3K7) binding protein 2)
- PPP2R1B (protein phosphatase 2 scaffold subunit Abeta)
- UBB (ubiquitin B)
- ATF1 (activating transcription factor 1)
- MAP3K7 (mitogen-activated protein kinase kinase kinase 7)
- MAPK8 (mitogen-activated protein kinase 8)
- MAP2K3 (mitogen-activated protein kinase kinase 3)
- UBA52 (ubiquitin A-52 residue ribosomal protein fusion product 1)
- CUL1 (cullin 1)
- UBE2N (ubiquitin conjugating enzyme E2 N)
- MEF2C (myocyte enhancer factor 2C)
- DUSP6 (dual specificity phosphatase 6)
- DUSP4 (dual specificity phosphatase 4)
- IKBKG (inhibitor of nuclear factor kappa B kinase regulatory subunit gamma)
- MAPK3 (mitogen-activated protein kinase 3)
- JUN (Jun proto-oncogene, AP-1 transcription factor subunit)
- NOD2 (nucleotide binding oligomerization domain containing 2)
- PPP2CB (protein phosphatase 2 catalytic subunit beta)
- RPS6KA2 (ribosomal protein S6 kinase A2)
- MAPK11 (mitogen-activated protein kinase 11)
- MAPK10 (mitogen-activated protein kinase 10)
- MAP2K7 (mitogen-activated protein kinase kinase 7)
- TNIP2 (TNFAIP3 interacting protein 2)
- IRAK2 (interleukin 1 receptor associated kinase 2)
- CHUK (component of inhibitor of nuclear factor kappa B kinase complex)
- MAPK7 (mitogen-activated protein kinase 7)

Link: https://reactome.org/PathwayBrowser/#/R-HSA-450294
